autosomal recessive nonsyndromic deafness 12
Xenopus laevis, Alliance of Genome Resources disease annotations

An autosomal recessive nonsyndromic deafness that is characterized by prelingual onset with severe to profound, stable hearing loss and has material basis in mutation in the CDH23 gene on chromosome 10q22.

Identifier: DOID:0110467
Synonyms: autosomal recessive deafness 12; AUTOSOMAL RECESSIVE NONSYNDROMIC HEARING LOSS 12; DFNB12
Parent terms: is a autosomal recessive nonsyndromic deafness
Evidence codes: IEA electronic annotation

Associated genes (2):
- cdh23.S (cadherin-related 23 S homeolog): implicated via orthology, IEA based on CDH23 (Hsa)
- cdh23.L (cadherin-related 23 L homeolog): implicated via orthology, IEA based on CDH23 (Hsa)
